# nuclear envelope

Organism: Candida parapsilosis CDC317
Source: Gene Ontology annotations
Aspect: cellular component
Evidence codes: IEA electronic annotation

The double lipid bilayer that encloses the nucleus, separating its contents from the cytoplasm. It consists of an inner and outer nuclear membrane, with an intermembrane space (20-40 nm wide, also called the perinuclear space) between them. The envelope is supported by the nuclear lamina and contains nuclear pore complexes, which regulate molecular transport.

Genes annotated directly: located in, IEA (7):
- CPAR2_102720 (uncharacterized protein)
- CPAR2_302670 (karyopherin alpha)
- CPAR2_702120 (uncharacterized protein)
- CPAR2_703120 (uncharacterized protein)
- CPAR2_805730 (uncharacterized protein)
- CWH43 (Cwh43p)
- PMR1 (Ca(2+)/Mn(2+)-transporting P-type ATPase)

Further genes annotated to more specific terms (8):
CPAR2_107070 CPAR2_202410 CPAR2_304300 CPAR2_403790 CPAR2_600670 CPAR2_805780 KAR2 SLA1

Identifier: GO:0005635
Parent terms: is a organelle envelope; part of nucleus; part of endomembrane system
Child terms with annotated genes: nuclear pore (3); nuclear membrane (6)
